Organism: Homo sapiens
Source: miEAA, miRTarBase mature

microRNAs (38):
- hsa-miR-149-5p
- hsa-miR-152-5p
- hsa-miR-181a-5p
- hsa-miR-181b-5p
- hsa-miR-181c-5p
- hsa-miR-181d-5p
- hsa-miR-1825
- hsa-miR-1908-5p
- hsa-miR-196a-3p
- hsa-miR-199a-5p
- hsa-miR-199b-5p
- hsa-miR-218-5p
- hsa-miR-2682-3p
- hsa-miR-3064-5p
- hsa-miR-3621
- hsa-miR-3652
- hsa-miR-3925-3p
- hsa-miR-4262
- hsa-miR-4430
- hsa-miR-4484
- hsa-miR-4505
- hsa-miR-4731-5p
- hsa-miR-4787-5p
- hsa-miR-4794
- hsa-miR-506-5p
- hsa-miR-543
- hsa-miR-5787
- hsa-miR-615-5p
- hsa-miR-6504-5p
- hsa-miR-663a
- hsa-miR-664a-5p
- hsa-miR-6729-3p
- hsa-miR-6781-3p
- hsa-miR-6787-5p
- hsa-miR-6842-3p
- hsa-miR-6887-3p
- hsa-miR-7155-5p
- hsa-miR-7704

microRNA set: CENPO
